GO term: pyrroline-5-carboxylate reductase complex
Species: Drosophila melanogaster
Database: Gene Ontology annotations
Description: A protein complex which is capable of pyrroline-5-carboxylate reductase activity.
Identifier: GO:1902792
Parent terms: is a oxidoreductase complex
Aspect: cellular component
Evidence codes: ISS sequence or structural similarity

Genes annotated directly (2):
- P5cr (Pyrroline 5-carboyxlate reductase): part of, ISS
- P5cr-2 (Pyrroline-5-carboxylate reductase-like 2): part of, ISS
